# TG(20:0/22:6(4Z,7Z,10Z,13Z,16Z,19Z)/22:2(13Z,16Z))

Organism: Homo sapiens
Source: Harmonizome dataset HMDB Metabolites of Enzymes
Set type: metabolite
Association: protein-metabolite associations by manual literature curation
Measurement: association by literature curation

Genes (34):
PNLIPRP1, PNPLA4, LIPA, MOGAT1, P4HB, CPT2, PNLIP, LPL, LIPG, MOGAT2, CEL, APOA4, CETP, LIPC, APOC3, PNLIPRP2, APOA5, PLB1, PNPLA3, CPT1A, CES1, DGAT2, APOB, APOE, MTTP,
CD36, LIPF, LIPE, MGLL, SLC27A1, CPT1B, APOA1, MOGAT3, DGAT1

Link: http://www.hmdb.ca/metabolites/HMDB46221
